Organism: Xenopus tropicalis
Source: Gene Ontology annotations
Aspect: biological process
Evidence codes: IBA biological aspect of ancestor

Genes annotated directly (1):
- gcc2 (GRIP and coiled-coil domain containing 2): involved in, IBA

GO term: recycling endosome to Golgi transport
The directed movement of substances from recycling endosomes to the Golgi.
Identifier: GO:0071955
Parent terms: is a retrograde transport, endosome to Golgi; is a Golgi vesicle transport
